Gene set: hsa-miR-4429
Species: Homo sapiens
Database: Harmonizome dataset TargetScan Predicted Conserved microRNA Targets
Link: http://www.targetscan.org/cgi-bin/targetscan/vert_70/targetscan.cgi?mirg=hsa-miR-4429
Set type: microRNA
Association: target gene-microRNA associations predicted using conserved miRNA seed sequences
Measurement: association by computational motif search

Genes (786):
RIT1, DHX15, BOD1L1, PLEKHA5, CCR7, SLC28A3, ARFIP1, NR2E3, RBM24, ARL8B, RASA1, CDH20, KCNS3, MED21, TANC1, ITPK1, TIMM8B, DAZAP1, SPOPL, CDK13, MLLT3, KIAA0825, NPAS2, PLPPR1, VDAC1,
COPS2, SLCO1A2, GNAI1, KITLG, RAI2, SMARCD2, CCDC152, SEC63, RCN2, PCDH19, KDSR, ASH2L, PBX3, CTSV, BMPR1A, DCC, MRFAP1, C4orf33, BANP, PTEN, OSTC, ZDHHC15, EIF2B1, TRIAP1, RGS9BP,
GMCL1, NRK, TSC22D4, GABPB1, PRKAG2, NKX2-4, PBX1, NABP1, GOLGA1, RAD21, VPS37B, LIMCH1, RAC1, AKAIN1, MTMR12, QSOX2, CDK6, FANCF, GLIS3, EREG, MN1, DLX1, PHF1, SNTB1, FOXQ1,
HAS3, ARMCX2, KIF26A, TPM3, IGF2BP3, IPO5, PCSK6, ARPP19, MIER3, TRAPPC8, ZSWIM6, HELZ, PLXNC1, ING5, HECA, KDM7A, LAMP1, NCAPD3, SCOC, OLIG3, CYRIB, TMEM108, TGOLN2, ZC3H12C, PSMF1,
CKAP5, BMP6, RUSF1, RASSF8, LHFPL3, VIM, PCSK7, POPDC1, PARP8, MINDY2, LMO3, SLC6A8, MSI2, ALG9, TSHZ3, TAMALIN, HEY1, PALM2AKAP2, CHIC1, RAB3GAP2, EPO, ALKBH5, NRN1, SFTA3, FLRT3,
ARF1, KLHL36, DLGAP4, RCBTB2, MAGOHB, ZNF280C, N4BP1, ZFP91, SLITRK3, DBN1, IFT57, ZC3H7B, DNER, CNKSR2, KIAA1549, SUPT16H, PAK5, WTAP, COMMD3-BMI1, PRPS1, ATG14, STUM, BMI1, ANKRD13A, STAG2,
SGCB, USP12, HSF5, SYNGR2, DHDDS, PLK3, FHIP2A, FAM8A1, SASH1, SECISBP2L, CTPS1, LNPK, HIVEP2, RAP1A, VSTM4, GTPBP2, NAP1L5, EYA3, MYL12A, MYEF2, RAPGEFL1, ARMC1, ST6GAL2, ZNF3, PPP2R2C,
RAD23B, ELAPOR1, TMEM47, PYGO2, SH2B3, IRF6, RANBP2, C8orf88, FUS, STX3, TMEM106B, CAPRIN1, EYA4, DUSP16, EFS, KLF13, SMG7, PRKG1, WDTC1, CDH2, VLDLR, ATP2A3, NR2C2, ZDHHC3, HLTF,
SNX16, SPTSSA, GSPT2, GPR107, NALF1, SLC48A1, XPO1, MTSS1, TWF1, DCAF10, FRAS1, USP44, ATF7IP2, SMIM15, SEMA3A, CYTH1, MEX3B, TRAF7, ZCCHC8, WLS, ZIC3, HOXA10, MAP1LC3B, ARPC5, PTGER3,
EIF4B, VPS39, DENND5B, LOXL3, NONO, PIGK, YES1, ST3GAL1, GSPT1, PPP1R16B, SMU1, TOR1AIP2, KLHDC10, TOMM70, CREB5, RPL15, CBLN1, ATL3, MAPK9, RETSAT, SETD6, RRP1B, DISP3, ATP6V1A, RAB27A,
OLA1, ZNF652, CLASP1, LZTS3, TMEM64, HACD3, PARD3B, AP3M1, MTDH, PARD6B, CISD1, CRYBG1, BLCAP, GHITM, RAPH1, SHMT1, HNRNPH1, EMILIN2, CNOT4, IRAK2, ONECUT1, UBE2D3, ADCYAP1, WAC, ECPAS,
SLC17A5, POLE4, CALD1, HSPA4, SH3RF1, EEF1AKMT2, HNRNPC, C1QL3, POLE3, ZNF281, ESRRG, CMPK1, NDRG3, TFAP2B, TENT4B, SHTN1, NRL, WARS2, XKRX, MTAP, RAB11A, SKIDA1, ENAH, NAA20, MAPK8IP3,
PAN3, TPD52L2, PTBP3, TBC1D15, PTPRB, YWHAZ, TNKS2, HOXB4, RETREG1, TANC2, YWHAQ, SNTB2, LRRFIP1, POU2F2, MBD2, SALL2, CSNK1E, HS6ST1, NPC1, PFKM, SHISA7, RHOBTB3, LRRC4, NXT2, RXRA,
SPCS2, TIPARP, MIER1, HIPK3, SOBP, BMP3, ANGPTL1, DICER1, GARIN3, NEDD4L, SLC6A6, MAGI1, RBBP6, KMT5B, S1PR1, CMTM4, SRSF7, CEMIP2, CUX1, CNOT7, CHGA, ERMN, SATB2, UNC5A, SIX2,
TPD52, LMLN, MZT1, JAKMIP3, CDC73, RGS5, MEGF11, MRPS25, SORBS2, SRRM1, XIAP, ATP11A, MMP16, RBBP5, THSD7A, IPO7, SH3KBP1, LRRTM1, SDHC, MMUT, CHMP4C, GNE, ELL2, AGFG1, CPEB1,
CPEB3, ZNF664, SMAP1, CBL, MTRNR2L1, ACTL6A, RNF150, PCDH9, PARD6G, ZNF398, SENP5, ARL5A, PRKAR1A, TMT1A, SH2D4B, RAB39B, YWHAG, SELENON, LRP6, SLC7A14, POU3F2, TRIM32, ZNF512, USP14, SAMD4A,
CSNK1G3, CLASP2, TC2N, RUNX1, MYH10, TNPO1, C1GALT1, DIP2C, ABHD13, WWTR1, CEP68, ADGRE5, FOXM1, CHST8, RMDN3, NEK9, PCSK1, RELL1, DNAJA2, ARHGEF39, BANF1, SAT1, PCDHA1, PCDHA6, PCDHA7,
PCDHA4, PCDHA5, PCDHA8, PCDHA9, PCDHA10, PCDHA11, PCDHA12, STK4, PCDHA13, FIGN, SIAH2, PCDHA3, PCDHA2, PCDHAC2, PCDHAC1, GGCX, FSD1L, TRABD2B, RBPJ, DCUN1D4, AK4, GXYLT1, TNKS, PPM1H, DMD,
TRIM41, MYT1L, SLC71A1, SREK1IP1, FAM135B, APPL2, CLCN5, FAM120C, TPBG, IRAK3, VKORC1L1, WDR1, TRIM36, MDK, YIPF5, RAD9A, ELOVL6, CDKN1C, CCDC117, FBXW7, ZFHX4, OSBPL3, KRIT1, UBXN4, CYLD,
CTSB, PDCD4, CRKL, DHX40, PLK2, SUZ12, TFCP2, RAB14, BICD2, PPP1R3F, PPIL2, DCP1A, CPD, CANX, TBX2, TUBA8, WDR3, UNKL, HIF1AN, MAPK1IP1L, WNK1, SRGAP2, APBA2, MGRN1, GOLGA3,
THUMPD3, PHOX2B, PHC1, SORCS1, ENPEP, SESTD1, ZCCHC2, WIPF3, MYO10, PRRG1, GOT2, BHLHE22, OXSR1, SLC25A12, MBLAC2, RYR3, MEIS2, CD59, SND1, MSANTD4, ABCG1, RAB3D, ATP13A3, GNAZ, B3GALNT2,
CAMTA1, PER2, SIN3A, KLLN, TMEM167B, VGLL3, IGF1, FLNC, DPYSL3, PID1, FXR1, ARHGAP26, PTCHD1, AUTS2, YAF2, NR1D2, CXCL14, CYBRD1, KCMF1, CALM3, TNRC6C, ARHGAP44, NSMF, CNBP, CBLL1,
USP46, MEX3D, E2F1, SLC35C1, STIM2, CHTF8, ID4, SPATA18, TFAP2C, KDM5A, DTNA, SMAP2, SOX4, C17orf75, YTHDF1, DCAF12, INSM1, GLRA3, NCDN, H3-3B, SERBP1, SDK1, TASOR, MID1, CHMP7,
SSPN, NALF2, PPP1CB, PDS5A, STK24, PPP2R5B, GPBP1, KAT6B, KCTD9, HIC2, TLK2, ITGB3, PPP1R11, SUPT7L, B4GALT6, PHF8, GMFB, CERT1, SKAP2, SMARCE1, SMARCC1, BAK1, IDE, ARID5B, SFMBT1,
PDE12, RBMS3, CHFR, EPN2, TGFBR2, TMEM121B, MB21D2, ETS2, TSC22D3, RNF125, PLCG1, EGR3, CACNG2, POU3F1, NLN, GDAP1, NUFIP2, BAHD1, AGPAT3, PIK3R1, DESI2, ANKRD52, MOB3B, BCAP29, NAA40,
PLAG1, LPIN3, MRTFB, HS2ST1, SHB, SESN2, ULK1, NIPA1, TAOK1, CRK, RREB1, MTF1, GPR88, E2F3, YIPF6, SYNCRIP, ANKFY1, CAVIN1, MYRF, TMEM151B, NEXMIF, ETV1, HAPLN1, ARL4A, ENY2,
SLC5A3, ZFP36L1, FUT9, SUSD6, BICDL2, IL6R, CSRNP3, DGKE, CCND2, RSU1, SMURF1, BCAT1, DNAJC3, FBXO28, AGPS, MMP19, UBE2Z, PHTF2, MIDEAS, RELT, EVI5, RAP2B, MOB3C, IKZF2, APBB2,
TBL1X, KIF3C, VPS36, ACAP2, ATAD2B, ZMIZ1, RBM33, LDLRAD4, E2F7, FZD3, AIF1L, SAP30L, NRP1, FAR1, ARHGAP5, ITPRIPL2, SYT11, TNRC6B, MCTS1, FAM199X, CALN1, WWC2, ANKH, ACVR2B, SLC25A36,
PFKFB2, ONECUT2, SMG1, ZBTB33, PELI2, FGF9, TLL2, PAIP2B, INO80D, MAPK1, CSRNP2, EIF5A2, PI15, RAP2C, TSC1, GRB2, C21orf91, TFCP2L1, SCAI, ZNF516, ATRX, LIN7C, PDE4D, FRMPD4, SREK1,
HYCC2, PHIP, SPTLC2, ZMAT3, KCTD2, TMCC1, ZDHHC21, ADGRL1, RIMS4, RETREG2, DIXDC1, GID4, PDK3, PURB, TGFBR1, GNS, FAM117B, PDE10A, POU2F1, PCGF5, MTCL2, ILDR2, HIPK2, IGF1R, DCBLD2,
TBL1XR1, NFIA, DNAJC16, DOK6, SLC22A3, SMAD4, SP1, MBNL3, CNOT6, BRWD3, PCGF3, OTUD7B, PGR, ICMT, FOXO3, STRN, BBX, PRTG, CNOT6L, HDAC4, NEGR1, PPARGC1B, ATF7, RUNX1T1, AKT3,
CREBRF, CYTH3, MEX3A, CACNA1C, DLG2, NR3C1, CACNA1E, SF3B3, TSPYL5, SRRM4, MKLN1
